nuclear polyadenylation-dependent rRNA catabolic process (GO:0071035)
Saccharomyces cerevisiae, YeastEnrichr library GO Biological Process 2018

Set type: genes annotated to a Gene Ontology biological process

Genes (19):
- RRP46 (exosome non-catalytic core subunit RRP46)
- MTR4 (ATP-dependent RNA helicase MTR4)
- MTR3 (exosome non-catalytic core subunit MTR3)
- RRP4 (exosome non-catalytic core subunit RRP4)
- RAT1 (ssRNA exonuclease RAT1)
- RRP40 (exosome non-catalytic core subunit RRP40)
- AIR1 (TRAMP complex RNA-binding subunit)
- TRF5 (non-canonical poly(A) polymerase TRF5)
- CSL4 (exosome non-catalytic core subunit CSL4)
- RAI1 (decapping nuclease)
- RRP45 (exosome non-catalytic core subunit RRP45)
- DIS3 (exosome catalytic subunit DIS3)
- RRP42 (exosome non-catalytic core subunit RRP42)
- LRP1 (Lrp1p)
- RRP43 (exosome non-catalytic core subunit RRP43)
- RRP6 (exosome nuclease subunit RRP6)
- MPP6 (Mpp6p)
- PAP2 (non-canonical poly(A) polymerase PAP2)
- AIR2 (TRAMP complex RNA-binding subunit)
